Compound: nu2058
Species: Homo sapiens
Database: DSigDB
Evidence: PubChem bioassay activity

Targets (5):
- AHR (aryl hydrocarbon receptor)
- GFER (growth factor, augmenter of liver regeneration)
- CLK1 (CDC like kinase 1): AC50_uM 1.71 uM
- MAPK3 (mitogen-activated protein kinase 3): AC50_uM 6.11 uM
- NFE2L2 (NFE2 like bZIP transcription factor 2): Potency 18.3564 uM
